Phenotype: osmotic stress resistance: abnormal
Species: Candida albicans SC5314
Database: Candida Genome Database phenotype annotations
Description: The level of resistance to high or low osmolarity.

Genes whose perturbation gives this phenotype (1):
- GPI7 (mannose-ethanolamine phosphotransferase): null, homozygous diploid, classical genetics PMID:11994163
